# CELF2-AS1

Organism: Homo sapiens
Source: Enrichr library lncHUB lncRNA Co-Expression
Set type: genes whose expression correlates most with the named gene across public RNA-seq samples
Resource: https://amp.pharm.mssm.edu/lnchub/

Genes (100):
ADGRE2, AGO3, AGO4, ANKRD44, ARID1B, ARL17A, ARL17B, ARRDC5, ATG16L2, ATP8B4, BIN2, BTBD18, C11orf21, CARD8, CCDC200, CD33, CD84, CELF2, CLEC12A, CLEC12B, CNTRL, CSF3R, DENND3, DNAH1, DOCK2,
DOCK8, EBLN2, EVI2B, FAM186B, FLT3, GAB3, GAPT, GCNT7, GPR174, HACD4, IKZF1, INO80D, INPP5D, IRAK3, ITGA4, KMT2A, KMT2D, LINGO3, LRRC37A, LRRC37A2, MACROH2A1, MIS18BP1, MPHOSPH9, MYCBP2, MYO1F,
NAIP, NCKAP1L, NFE2, NKTR, NPIPB5, NPIPB6, NPIPB8, NPIPB9, NUTM2G, OGT, P2RX1, PARVG, PEAK3, PIK3CG, PIKFYVE, PLCB2, PRAM1, RASGRP2, RASGRP4, RGL4, RGS18, RSKR, S100Z, SIRPB2, SPDYE1,
SPDYE16, SPDYE2, SPDYE21, SPDYE2B, SPDYE5, SPDYE6, SPDYE8, SPDYE9, SPN, TAS2R43, TAS2R46, TEC, TET2, TEX52, TMEM71, TNRC6B, TSPAN32, TSSK4, USP15, VPS13C, WDFY2, ZMYM6, ZNF169, ZNF207, ZNF852
